# regulation of gluconeogenesis

Organism: Drosophila melanogaster
Source: Gene Ontology annotations
Aspect: biological process
Evidence codes: IBA biological aspect of ancestor

Any process that modulates the frequency, rate or extent of gluconeogenesis, the formation of glucose from noncarbohydrate precursors, such as pyruvate, amino acids and glycerol.

Genes annotated directly (1):
- Gnmt (Glycine N-methyltransferase): involved in, IBA

Further genes annotated to more specific terms (2):
CG1640, SNF4Agamma

Identifier: GO:0006111
Parent terms: is a regulation of glucose metabolic process; is a regulation of carbohydrate biosynthetic process
Regulates: regulates gluconeogenesis
Child terms with annotated genes: positive regulation of gluconeogenesis (2)
